Organism: Homo sapiens
Source: Harmonizome dataset HMDB Metabolites of Enzymes
Set type: metabolite
Association: protein-metabolite associations by manual literature curation
Measurement: association by literature curation

Genes (34):
- APOA1 (apolipoprotein A1)
- APOA4 (apolipoprotein A4)
- APOA5 (apolipoprotein A5)
- APOB (apolipoprotein B)
- APOC3 (apolipoprotein C3)
- APOE (apolipoprotein E)
- CD36 (CD36 molecule (CD36 blood group))
- CEL (carboxyl ester lipase)
- CES1 (carboxylesterase 1)
- CETP (cholesteryl ester transfer protein)
- CPT1A (carnitine palmitoyltransferase 1A)
- CPT1B (carnitine palmitoyltransferase 1B)
- CPT2 (carnitine palmitoyltransferase 2)
- DGAT1 (diacylglycerol O-acyltransferase 1)
- DGAT2 (diacylglycerol O-acyltransferase 2)
- LIPA (lipase A, lysosomal acid type)
- LIPC (lipase C, hepatic type)
- LIPE (lipase E, hormone sensitive type)
- LIPF (lipase F, gastric type)
- LIPG (lipase G, endothelial type)
- LPL (lipoprotein lipase)
- MGLL (monoglyceride lipase)
- MOGAT1 (monoacylglycerol O-acyltransferase 1)
- MOGAT2 (monoacylglycerol O-acyltransferase 2)
- MOGAT3 (monoacylglycerol O-acyltransferase 3)
- MTTP (microsomal triglyceride transfer protein)
- P4HB (prolyl 4-hydroxylase subunit beta)
- PLB1 (phospholipase B1)
- PNLIP (pancreatic lipase)
- PNLIPRP1 (pancreatic lipase related protein 1)
- PNLIPRP2 (pancreatic lipase related protein 2 (gene/pseudogene))
- PNPLA3 (patatin like domain 3, 1-acylglycerol-3-phosphate O-acyltransferase)
- PNPLA4 (patatin like domain 4, phospholipase and triacylglycerol lipase)
- SLC27A1 (solute carrier family 27 member 1)

Set: TG(20:2n6/15:0/20:3n6)
Link: http://www.hmdb.ca/metabolites/HMDB53278
